substantia propria of cornea development
Mus musculus, Gene Ontology annotations

The process whose specific outcome is the progression of a substantia propria of cornea over time, from its formation to the mature structure.

Identifier: GO:1903701
Synonyms: corneal stroma development; stroma of cornea development
Parent terms: is a animal gross anatomical part developmental process
Aspect: biological process
Evidence codes: IMP mutant phenotype

Genes annotated directly (4):
- Kcnq3 (potassium voltage-gated channel, subfamily Q, member 3): acts upstream of or within, IMP PMID:19453707
- Zfp469 (zinc finger protein 469): acts upstream of or within, IMP (occurs in eye) PMID:34368841
- Tgfb2 (transforming growth factor, beta 2): involved in, IMP PMID:9217007
- Kcnq2 (potassium voltage-gated channel, subfamily Q, member 2): acts upstream of or within, IMP PMID:19453707
